# primary ovarian insufficiency 1

Organism: Xenopus tropicalis
Source: Alliance of Genome Resources disease annotations
Evidence codes: IEA electronic annotation

A primary ovarian insufficiency that has material basis in premutations in the FMR1 gene on chromosome Xq27.3, within a region defined as POF1 (Xq26-q28).

Associated genes (1):
- fmr1 (fragile X messenger ribonucleoprotein 1): implicated via orthology, IEA based on FMR1 (Hsa)

Identifier: DOID:0080857
Synonyms: FMR1-related primary ovarian insufficiency; fragile X-associated primary ovarian insufficiency; Fragile X Premature Ovarian Failure; POF1; premature ovarian failure 1
Parent terms: is a X-linked monogenic disease; is a primary ovarian insufficiency
